Organism: Caenorhabditis elegans
Source: WormBase anatomy annotations

Genes expressed here (4):
- hcp-3 (Histone H3-like centromeric protein hcp-3): uncertain, WBPaper00005281
- elt-6 (Transcription factor elt-6): WBPaper00004833
- nhr-2 (Nuclear hormone receptor family member nhr-2): uncertain, WBPaper00002779
- egl-18 (Putative transcription factor egl-18): WBPaper00004833

Genes expressed here: WBPaper00040986 (4):
- myrf-2 (Myelin regulatory factor homolog 2, N-terminal)
- dpy-31 (Zinc metalloproteinase dpy-31)
- eef-1A.1 (Elongation factor 1-alpha)
- ceh-41 (Homeobox domain-containing protein)

Structure: ABarappapp
embryonic cell
Identifier: WBbt:0005871
Parent terms: is a embryonic cell
